Organism: Homo sapiens
Source: miEAA, miRPathDB GO Biological process mature

microRNAs (1):
- hsa-miR-107

microRNA set: signal peptide processing
